Curated Gene Ontology annotations of one organism
Evidence codes: ISS sequence or structural similarity

mitochondrial inner membrane (cellular component, GO:0005743)
- MT-CYB (Cytochrome b): located in, ISS

Organism: Pterodroma hypoleuca
